Transcription factor: SPDEF (SAM pointed domain containing ETS transcription factor)
Species: Homo sapiens
Database: ChEA3 tissue library, skin
Content: genes co-expressed with the factor in samples of this tissue

Co-expressed genes (300):
KRT19, DOK7, THEMIS3P, PAX9, KCNQ1, RP11-250H24.2, LAMC2, SPATA19, PLXNA2, PCDHAC2, MICAL2, EDARADD, RP11-666O2.4, ARB2BP, CELSR1, SEMA4B, ST6GALNAC1, UNGP3, RASSF6, ATP5MC1P6, ITGA6, GALNT3, AC013268.3, ITGA3, MST1R,
SCD, CDH26, DSG2, CPD, EYA2, LINC03040, VAV2, ENTPD3, RNF128, PLS1, ITGB4, NLRP3P1, COL7A1, SEMA3C, MYO5C, SEL1L3, RPS6KA1, EGFR, P2RY2, MCL1, GCLC, CORO2A, NKX2-1, TNFRSF21, JAG1,
NET1, PKP2, AREG, PMEPA1, PROSER2, LRRC8C, KLF7, COL4A6, DMRT2, AP2B1, BPIFA2, DDIT4, ERRFI1, GPR39, LAMB3, VEGFA, BNC1, NKX2-8, CERS6, SEMA3F, BMAL2, RP11-392E22.5, EHF, AC005077.14, CMTM4,
TMEM61, FAR1, FOXA1, F3, CLSTN1, PTP4A1, ZBTB45P2, CTD-2515C13.1, ITPR3, CDCP1, TP63, AC093162.5, B3GNT5, ZNF185, HES1, BAIAP2L1, ARHGEF16, DMRTA2, SLC38A1, NHERF1, FERMT1, GPX3, ITGA2, PHEX, VILL,
RP11-456N14.6, AL022345.7, NAGS, INAVA, RP11-666O2.5, MAP3K9, LRRC8A, SPINT2, MET, JAG2, CEACAM6, UPP1, SCNN1A, PORCN, KRT87P, NDRG1, BHLHE40, B3GNT3, TNFRSF10A, PLEK2, BCR, ATP2C2, EPHA2, CRYBG1, AHNAK2,
EFNB1, LPAR3, FLNB, ETS1, RBBP8, PTPRF, FAM120A, TSPAN1, MAPK13, SLC2A9, IER3, AP1S3, MISP, CRYBB3, ODC1, CCNG2, OCIAD2, YAP1, EPCAM, CAMSAP2, ERMP1, SERPINF2, SLITRK6, ADAM9, IRS1,
FGFBP1, LAMA5, ITGB6, AMIGO2, S100A14, NHSL3, ATP2A2, CDS1, PADI3, SERINC2, CAPRIN2, OR2C3, SH3TC1, FOXA2, PPP4R1, TNS4, PTAFR, RNF145, ZBTB45P1, PLEKHG3, HK1, TGFA, CAV2, CTD-2649C14.1, LDLR,
TBL1Y, MARK1, PPP4R4, KRTCAP3, GPR153, KLK4, NECTIN1, XPOT, IL4R, LUZP1, MTSS1, ZFP36L1, STK39, HBEGF, SMURF1, RAD51AP2, MAP2K1, PTGFRN, CDH3, ARHGEF34P, ACSL3, TPD52, KIAA1671, ARHGEF5, HSP90B1,
AC112229.1, GALNT5, PRSS3P4, KRT7, PLCH2, PTBP3, CARD11, TMPRSS4, PITPNM3, GNAT1, BX842568.4, MAOA, SPX, AJUBA, BPIFA1, SPOCK3, E2F7, SPINT1, JPH1, STXBP2, SYBU, DTNB, COL17A1, ARHGEF18, PPP3R1,
FKBP5, PC, RP11-460N20.7, WNT7A, DIAPH1, HMGB3, PDXK, SRC, GALNT18, IL1RAP, GLUL, PTHLH, NDE1, SSH3, TOP1, SLC25A36P1, LDLRAP1, OVOL2, DEF6, SDC1, CDC50B, CBLC, PPIP5K1, RP11-718M20.5, RP11-369J21.13,
SOWAHC, SLC4A7, RP11-17P16.2, GALNT14, PDIA4, RHOBTB2, DST, PLEC, TBC1D2, ACTR2, TRIB3, ASNS, MAPK6, ADAM15, MFN2, MT2A, CEBPG, TAF15, KDM1B, BICD1P1, YWHAG, NCKAP1, SREBF2, MT1X, CAPN1,
MYC, COL4A5, SLC9A1, UGT1A6, TAS2R6P, ANXA3, TMEM63C, AGR2, USP43, ESRP1, BNIP3P3, WNT7B, PDIA3, ALDH3A1, GALE, SH3BP1, CTD-2331H12.5, PSPHP1, ADAM17, CNKSR1, PTGS2, DLL1, TSLP, DOCK6, GNAL
